# Spasm

Organism: Homo sapiens
Source: Harmonizome dataset DisGeNET Gene-Phenotype Associations
Set type: phenotype
Association: gene-phenotype associations curated from genetic association studies
Measurement: genetic association by data aggregation from genome-wide association and other genetic association studies

Genes (169):
ABCB6, ACADM, ACADVL, ACE, ADRB2, ALDH18A1, ALG14, ALG2, AMPD1, AMPD3, AMPH, ANG, ANXA11, APC, AR, ARX, ATP1A1, ATP2A1, ATXN2, ATXN3, C9orf72, CACNA1S, CASQ1, CASR, CAV3,
CCK, CCNF, CDKL5, CDKN2B, CFAP410, CHCHD10, CHMP2B, CHRNE, CLCN1, CLCNKB, COL4A1, CPT2, CRH, CRPPA, CYP24A1, DAO, DCTN1, DGUOK, DLD, DMD, DNA2, DNAJC13, DNAJC6, DOK7, DPAGT1,
DPYSL5, EDN1, EIF4G1, EPHA4, ERBB4, FBXO38, FDX2, FIG4, FKRP, FKTN, FLVCR1, FUS, GABRA3, GAD2, GBA1, GCG, GFAP, GFPT1, GIGYF2, GLA, GLE1, GLT8D1, GMPPB, GNA11, GNAS,
HADHA, HADHB, HINT1, HNRNPA1, HSPB1, HTRA2, ISCU, KCNA1, KCNJ1, KCNJ18, KCNJ6, KY, LAMA2, LDHA, LGI1, LRRK2, MAP3K20, MATR3, MB, MBP, MECP2, MFN2, MORC2, MPV17, MRPL28,
MT-ATP6, MYH7, NEFH, NEK1, NOS3, NTF3, NXT1, OPA3, OPTN, ORAI1, OXT, PARK7, PFN1, PGK1, PHGDH, PINK1, PLCB1, PODXL, POLG, POLG2, POMC, POMT1, PON1, PON2, PON3,
PPARGC1A, PRKN, PRPH, PSAT1, PTS, PYROXD1, RRM2B, RTN2, SCN4A, SCN8A, SGCD, SLC12A1, SLC12A3, SLC20A2, SLC25A4, SLC2A1, SMN1, SMN2, SNCA, SOD1, SQSTM1, STIM1, STX16, STXBP1, SUB1,
SUOX, TAF15, TARDBP, TBK1, TFG, TOR1A, TRAPPC11, TREM2, TRPM6, TRPM7, TWNK, UBQLN2, UCHL1, UNC13A, VAPB, VCP, VPS13C, VPS35, WASHC5

Link: https://www.disgenet.org/browser/0/1/0/C0037763
